Adult Burkitt Lymphoma
Homo sapiens, DisGeNET, all sources

UMLS: C0278764
Class: Neoplastic Process

Score 0.1 to 0.3 (15):
BCL2, BCL6, CDKN2A, IGH, IL10, IRF4, MME, MYC, PIK3CA, PIK3CB, PIK3CD, PIK3CG, TP53, PDLIM7, AICDA

Score below 0.1, mostly text-mined (460):
MS4A1, CD40, IL4, KRT20, TCF3, SMUG1, RTEL1, PWWP3A, MIR155, AKT1, CD19, FCER2, SH2D1A, MCL1, CD58, ICAM1, MDM2, STAT3, TCL1A, BCR, CD40LG, CD44, EZH2, LGALS1, PAX5,
PIM1, PVT1, TGFB1, TCL1B, BCL2L11, MIR155HG, APCS, CASP3, CCND2, CCND3, CD38, CD79B, CDKN1B, DNMT3B, FGR, HLA-A, HSP90AA1, ID3, IFNA1, IFNA13, IL13, LMO2, MDM4, NPR2, RBL2,
SMARCA4, TNF, VEGFA, VIM, LONP1, BBC3, IGHV3-52, IGK, TLR9, MIR150, LOC102723407, LOC102724971, ABL1, FAS, RHOA, ATM, BCL2L2, BMI1, CD28, TNFRSF8, ENTPD1, CDK4, CR2, CSF2, NQO1,
DNMT1, DOK1, ATN1, DUSP5, E2F4, EGF, EGFR, FCGR3A, FCGR3B, FH, FHIT, FOXO1, GBA1, HIF1A, HSPA5, IFNG, IGL, IL18, INSR, ITGAL, ITGB2, MGMT, NME1, NOS1, NOS2,
NPC1, PTPA, MAPK1, PTEN, SLC16A1, SOX11, SYK, TIMP1, TP73, YY1, ZAP70, KMT2D, KLRK1, IGHV3-75, IGKV3-20, CD274, VPREB3, LEF1, DCLRE1C, ARHGAP24, DNER, TNFRSF13C, CLEC4D, BCRP2, MIR146A,
MIR17, MIR21, MIR29A, MICA, KLRC4-KLRK1, BCL2L2-PABPN1, COMMD3-BMI1, ABL2, ADCYAP1R1, PLIN2, JAG1, ALOX5, APAF1, APEX1, BIRC3, XIAP, BIRC5, APP, BMAL1, ARR3, ATF4, RERE, ATP2A3, B2M, BAX,
BCL2A1, BCL5, BCL7A, BCL9, BCRP4, BDNF, PRDM1, BMP6, BRAF, ZFP36L2, BTK, C4A, C4B, CA2, SLC25A20, CAD, CALCA, CAPG, CASR, CAT, RUNX1, CD6, TNFSF8, CD36, CD47,
CD59, CD69, CD79A, CD81, ADGRE5, CDC25C, CDK2, CDK6, CDKN1A, CDKN2B, CENPC, CKS1B, CMA1, PLK3, KLF6, ATF2, CRYZ, MAPK14, CSE1L, CSF3, CST3, CXADR, DAP, DDIT3, DDT,
DDX3X, DUSP2, DUT, ELN, ENO1, EP300, EPHB2, EPS8, ERN1, ESR2, ETS1, FANCB, FAU, FLI1, FN1, FRA8C, G6PD, GAPDH, GATA2, KAT2A, OPN1MW, GDNF, GH1, GLB1, GLI1,
GPER1, NR3C1, GSK3B, HK2, HMGA1, HNRNPK, HTC2, ID4, IDH2, IGLC1, IGLC2, IGLC3, IGLC4, IGLC5, IGLC6, IL1B, IL2, IL2RA, IL6, IL13RA2, ISG20, JAK1, JAK2, JUNB, KIT,
LAMC2, LCN2, LGALS4, LGALS9, LIG4, SMAD1, MAX, MCM2, CD46, MET, MHS4, MIF, MKI67, KMT2A, ABCC1, MSH3, MST1R, MYCN, NAB2, NAGLU, NCAM1, NUCLEOLIN, NFATC2, NFKB1, NFKB2,
NOTCH1, NOTCH2, PCBP1, PDK1, PIGA, PLCG2, PLK1, PMAIP1, PRKAR1A, PRKCA, PRKCB, MAPK3, MAPK11, MAPK10, MAP2K1, PSMA6, PSMB6, PSMB8, PTGS2, PTK7, PTPN6, PTPRC, PVR, RAF1, RAG1,
RANGAP1, RASA1, RGS1, RGS13, SAT1, SCN7A, CCL17, CCL20, SDC1, CXCL12, SELP, SKP2, SLC3A2, SMARCA1, SOAT1, SPG7, SRM, STAT6, TAP1, TAP2, TRD, TFAP4, TFE3, TFRC, TGFA,
TGFBR2, TPP2, TRAF3, TSC1, TSG101, TYK2, TYRO3, UROD, VAV1, VPREB1, ZNF7, CXCR4, CDR3, CAMK1, LMO4, PSMG1, DYNLL1, TNFSF10, RAB11A, TNFRSF6B, IL18RAP, IL18R1, NOL3, SPAG9, SLC16A4,
SLC16A3, SMC3, KLF4, COG1, HERPUD1, HDAC9, NUAK1, DLEC1, NR1I3, EBI3, DHRS9, TRIM13, DLEU1, DLC1, CIB1, CXCL13, GNA13, TNFSF13B, MASP2, PLK2, PPP1R13L, BRD8, C11orf58, MLLT11, IL24,
WDR5, RASSF1, KIFAP3, SIRT4, BRD4, SEC14L2, RBFOX2, PHGDH, AGO2, NAAA, MCAT, IGHV4-34, IGHV1-12, DLL1, TRDJ1, TRDD3, TRDC, MCTS1, SETD2, SENP1, ADGRE2, IL22, GMNN, HDAC7, NBAS,
NLK, QPCTL, PINX1, CDCA7L, PBK, HACE1, MIB1, FANCM, IL21, BACH2, CHAC1, RTL10, E2F8, NAA15, DUSP16, FCRL5, TCF7L1, CDCA7, MIXL1, BMS1P20, PRRT2, MRGPRF, PIK3AP1, TMEM132D, CKS1BP7,
SIRPA, SEC14L3, P2RY8, SERPINA9, ZC3H12D, ASPG, MIRLET7C, MIR127, MIR142, MIR143, MIR145, MIR15A, MIR197, MIR23A, MIR27B, MIR28, MIR30B, MIR34B, MIR17HG, PIM3, ZFAS1, BCRP3, CXADRP1, OPN1MW2, CCR2,
RNA28SN5, C4B_2, MIR1204, LINC01672, MIR4728, DEL13Q14, OPN1MW3, RNA28SN4, RNA28S5, H3P10
